Relations of Homo sapiens CYB5D1 in curated interaction databases, through Pathway Commons

CYB5D1 interacts with DCUN1D1 (IntAct/BioGRID) [PMID 21145461]; HNRNPL (BioGRID) [PMID 28611215].
CYB5D1 is in a complex with CFAP206 (IntAct) [PMID 14681455, 23993197, 25473808, 33852348, 34871179, 36355624 and 1 more]; DNAJB13 (IntAct) [PMID 14681455, 23993197, 25473808, 33852348, 34871179, 36355624 and 1 more]; DYDC1 (IntAct) [PMID 14681455, 23993197, 25473808, 33852348, 34871179, 36355624 and 1 more]; DYNLL2 (IntAct) [PMID 14681455, 23993197, 25473808, 33852348, 34871179, 36355624 and 1 more]; IQUB (IntAct) [PMID 14681455, 23993197, 25473808, 33852348, 34871179, 36355624 and 1 more]; NME5 (IntAct) [PMID 14681455, 23993197, 25473808, 33852348, 34871179, 36355624 and 1 more]; ROPN1L (IntAct) [PMID 14681455, 23993197, 25473808, 33852348, 34871179, 36355624 and 1 more]; RSPH1 (IntAct) [PMID 14681455, 23993197, 25473808, 33852348, 34871179, 36355624 and 1 more]; RSPH14 (IntAct) [PMID 14681455, 23993197, 25473808, 33852348, 34871179, 36355624 and 1 more]; RSPH3 (IntAct) [PMID 14681455, 23993197, 25473808, 33852348, 34871179, 36355624 and 1 more]; RSPH4A (IntAct) [PMID 14681455, 23993197, 25473808, 33852348, 34871179, 36417862]; RSPH6A (IntAct) [PMID 14681455, 23993197, 25473808, 33852348, 34871179, 36355624 and 1 more]; RSPH9 (IntAct) [PMID 14681455, 23993197, 25473808, 33852348, 34871179, 36355624 and 1 more].